Transcription factor: DMRTB1 (DMRT like family B with proline rich C-terminal 1)
Species: Homo sapiens
Database: ChEA3, GTEx co-expression library
Content: the 300 genes whose expression follows the factor's most closely across GTEx samples

Co-expressed genes (300):
FKBP6, RBMXL2, HORMAD2, LINC00837, DDX4, TUBA3C, RNF17, DMRTC2, SYNGR4, STK31, SPATA22, ADAD2, KRABD1, ZNF541, SLC25A31, C5orf47, MAJIN, MOV10L1, ZPBP2, EXD1, EID3, TCAM1P, TERB1, SHCBP1L, LINC01206,
SYCP3, NUP210L, TBL2, RBM46, MYADML, TKTL2, REXO5, SPINK2, TERB2, YBX2, SLC25A3P1, CCDC172, TEX14, SAYSD1, DNAAF8, HORMAD1, SPDYA, WDR62, COX8C, SYCE3, MEIOB, HSF2BP, ASZ1, TESMIN, LEF1-AS1,
SMC1B, PPM1G, HSF5, LINC02901, ADAM2, PIWIL1, DSCR8, MAEL, PHF7, LINC00661, SPATA8, HDGFL1, IHO1, LRWD1, BOLL, KCTD19, ZPBP, TMEM225B, PRPS1L1, PSMA8, CCDC87, AGBL5, CCDC158, ACRBP, FAM225A,
DCAF4L2, POM121L2, KDM4D, IFT122, AURKC, LINC01015, TSPYL6, RPL10L, C1orf94, LINC01838, DAZL, TDRD5, WDR87, PFN4, DRC10, ACR, DNAJC5G, SRRM2-AS1, RPL39L, KASH5, CCDC42, SLC9B1, ZMYND10, KRT18P55, TMPRSS12,
GPR137, MARCHF11, LDHC, GGA1, MRGBP, IZUMO4, TEX30, TTC21A, LINC00930, COX6B2, GLB1L, SPATA33, TUBB4B, PCSK4, C1orf56, C9orf43, REC114, CATSPERG, PABPC3, SLC6A16, DNAH8, C1orf167, FAM186B, RUVBL2, C16orf95,
DNM1P46, CCDC157, FAM228A, STAG3, LDHAL6B, TDRD1, DYDC1, STKLD1, MORC1, SEPTIN12, KDM5B, MEIOC, DRC5, LINC00567, IL13, USP29, TUBA3D, CATSPERD, TCP10L3, PRR19, FAM225B, SLCO6A1, C16orf90, LINC00905, CATSPERE,
ROPN1, RNF113B, RSPH6A, DPY19L2P2, LRRC36, PPP3R2, GTSF1, ATP8B5P, MARCHF10, FNDC11, ADAM18, CHCT1, ALKBH7, NUP188, CAPN11, DUSP15, LINC01606, CFAP184, CCT6B, PRKACG, ADAM30, COX7B2, TSACC, RNF32, ABHD1,
ODF2, SPACA1, FBXW5, LINC02475, TPD52L3, LINC00879, TDRG1, CETN1, NUTM1, SYCP1, CALR3, RBAKDN, TCP10L, RIBC2, AXDND1, BRDT, SPESP1, CCDC136, LINC00654, SOX30, MROH2B, ZCWPW1, DYNLRB2, EFCAB6, RAB11FIP5,
DRC7, FOXN4, SENP1, FBXO24, PCYT2, TULP2, ADAM32, LINC01191, FBRS, EFCAB5, ZNRF4, PDHA2, TDRD10, DEUP1, MCHR2-AS1, UBE2L5, ACRV1, CMTM2, MORC2-AS1, SPACA4, PAPOLB, SPATA31D1, LINC02076, GGN, BTG4,
PPP1R2B, KIF24, TMEM239, LRRIQ3, IQUB, C16orf96, MGAT4D, ACTL7B, CATSPERZ, ANKRD7, KLHL10, PRRC2A, CATSPERT, ANKRD30BL, TDRD12, BOD1L2, ROPN1L, TTC29, ADAD1, SYCE1, PROCA1, TEX38, CCER1, LINC01815, SYCE2,
SPATA4, LINC01016, RNF126P1, C20orf141, STPG3, LCA5L, ATP8B3, GAPDHS, CFAP53, ZFAND4, DPEP3, ZNF473, POU5F2, NAA11, FTMT, ERICH6, C5orf58, PIH1D2, LINC02367, CFAP206, SPA17, FAR2P1, PRM1, TCP11, REDIC1,
DDI1, CCDC116, PHKG2, TMEM270, ADAM29, GK2, CETN3, SPATA31F1, MYCBPAP, LYZL4, SPATA16, ODAD4, PRR30, TOPAZ1, CIMIP2A, UBL4B, ROPN1B, TPTE2, FAM170A, LINC02318, RNF151, ACTRT2, SPATA17, TNP1, TBC1D21
